ZNF250 (zinc finger protein 250)
Homo sapiens, TFLink, small- and large-scale evidence

Targets (523):
MYO9B, RPL5, SIPA1L1, METTL2B, CFAP57, DCAF6, ZNF561, TTC4, EIF2S1, FDPS, GHDC, S100A14, SCAMP5, NLK, TANK, MED23, MTF2, ACTL6A, AJUBA, ZNF384, RFX1, TRIM41, HEMK1, DNMBP, SLC41A3,
PRRG2, HMGA2, ERCC1, GOSR1, TMEM102, DKC1, MRPL27, LGALS8, NOXA1, RBM28, RPS6, LRCH4, TCERG1, MRPS18C, VPS39, ISCU, SYNCRIP, CAPN8, FBXW11, VTI1A, KRR1, NUDCD3, BNIP1, SARNP, PRKAR1A,
ATAD3A, TBC1D19, SSBP1, SLC26A2, RTEL1-TNFRSF6B, IFT20, RPS11, RNF34, NCOA4, UBOX5, USP30, NDUFS7, NUDT6, SLC71A1, ATF7IP, MLEC, MRPL3, H4C1, RHEBL1, PLK3, TRIP4, EBNA1BP2, USP15, RPN2, NDUFS3,
HMGB1, SNAPC5, INTS2, USP8, DDX1, HNRNPC, LONP1, FASTKD5, SECISBP2L, ZMAT2, DPM3, ANKHD1-EIF4EBP3, ATM, FLAD1, RPL29, METTL15, TUBGCP5, EPS8L3, MICOS10, BTBD19, CSTPP1, ADAP2, CBR4, THAP10, CDK5RAP1,
CD164, ABCB8, SPINK13, ORMDL2, SART3, RAD21, TOX4, KHSRP, CASC3, PCBP4, FAM149B1, COPS5, VIPAS39, ABHD14A-ACY1, PIPOX, KMT5A, THAP5, ACADVL, ZSCAN29, COL17A1, ARPC4-TTLL3, KPTN, AGBL3, MTERF1, MORN2,
HAUS2, RACK1, DOC2A, SUGCT, UCHL3, POP5, OSCAR, GRPEL2, MEF2B, C12orf76, LMAN2, IRAK1BP1, NELFE, NUP42, ZNF562, DNAJB9, ZNFX1, INTS12, TMBIM4, TXN2, SAR1B, MED18, ZNF774, BAZ1B, RPS6KB1,
GCDH, MRPS17, NME1, PIM1, ZNF133, CTR9, TPCN1, RPL27, SINHCAF, KDM4C, NR2F1, C17orf75, EFCAB7, TASOR2, TMEM248, PPIA, KIFBP, MRPL48, COA6, ACHE, SPATA7, ZC3HC1, HAUS8, UQCC6, EME2,
MT-ND6, CWC27, ZNF692, LRRC49, STX18, YAP1, ATG9A, MRPL16, ITFG2, BRIX1, CS, ALG10B, LRSAM1, KLHL20, FANCG, MCCC1, NCAPD2, ZCCHC9, ANKHD1, RPL17-C18orf32, CDC42SE1, TSLIG3B, FIS1, INO80B, DHX30,
RPL17, ESYT1, SBDS, TRAV13-2, ZKSCAN2, ZC3H10, EXD1, KRT18, ZNF677, SPNS1, INTS5, SF3B6, PXK, BSDC1, FAM227B, TEFM, GOLGA5, EME1, MPLKIP, NIPSNAP2, STX16, GATC, CEP70, MLH1, NPM1,
GDPGP1, WDR11, TSLIG2, ATP13A4, DBNL, TFPT, ANO8, AHCTF1, INTS4, GINS4, PER1, BZW2, COMMD6, KRT8, DDX49, NXT2, NME5, ZSCAN26, NME2, ENPP3, ID2, BORCS8, ZNF200, ANAPC5, NOP2,
ASXL1, SP2, RAB2B, ZNF689, PHLDA1, TATDN3, SNRNP200, RNF145, GPATCH3, LETMD1, SETD9, LZTS2, CSPP1, BRF2, OIP5, CCT2, MRPL46, TMA16, RTEL1, DYNC2I1, SPSB3, SEMA4B, PRPF18, TUT1, IFT56,
LARS1, C3orf52, EPS8, NSL1, MRPS34, DHX57, STX16-NPEPL1, NSUN3, PHF12, HARS2, MDP1, PDLIM1, RPL37, MIA3, SLC44A1, CA13, RPS27, VPS33B, PKP2, INO80B-WBP1, NKTR, LSM8, ZDHHC6, DHFR2, DTWD1,
LRP6, RPS27L, DARS1, ATP8B1, ASB3, ZNF302, COX8A, MGAT1, MROH8, TRUB2, TOM1L2, GBA1, RAB44, TOB2, WBP1, BANP, NOP10, LRRC57, SERF2, TARS2, SMARCD2, DLG4, TNFAIP1, MRPL44, RPLP0,
KCTD10, BCL6, DMXL1, PTPN11, TIMM22, RFXANK, SLC1A3, SMG8, DRC3, ITGB3BP, ZNF343, RPL23, GSTCD, CCHCR1, SMG7, MICOS10-NBL1, JOSD2, RTTN, TIPIN, NUF2, NPAS3, PCLAF, RBIS, DCP1A, PEX39,
BMS1, RESF1, ACY1, FAM228B, MRPS31, LIMA1, NDUFAF1, ZNF770, ARID1A, ISY1, RBM15, TMCO1, CFAP298, AHSA1, GALM, DIAPH1, OSBP, SLC35A3, VPS25, PIH1D2, PSMF1, SNRPD1, WASF2, STMN3, FBXO22,
STARD9, WDR24, SRA1, CFAP298-TCP10L, ARPC4, TVP23B, COX16, STAT6, RNF6, RPL12, TMEM242, TADA3, H2AZ2, USPL1, RPS26, METTL13, RGMB, MAD1L1, RGS5, AFG2A, ERLIN2, TTC7A, GFI1B, NFRKB, LENG1,
CCT8, SH2B1, ZZZ3, PPP2R1A, SCP2, PISD, PIH1D1, FAM114A2, COASY, NOSIP, ARMH4, PABPN1, SF3A3, RUVBL1, POLG, NUSAP1, CCDC97, EPM2AIP1, C5orf34, TEKT3, RAD1, ANKMY2, PPP1R12A, VPS51, COPS6,
UTP11, DRC4, MRPS11, TAFA2, SLC12A9, IMPDH2, WDR6, KIF18A, SUPT5H, DENR, NUTM1, NKAPD1, ZWINT, CHP1, ANKFY1, ATP6V1D, ERLEC1, MRPL51, DMAP1, CRYZL1, TEDC1, ZBED11, SREK1IP1, HUS1, PPP1R11,
OPA1, SECISBP2, UBE3B, KBTBD4, GTPBP3, HUWE1, ZNF219, GABPB2, ZNF397, GCHFR, RC3H2, NR5A2, ABHD14B, IFTAP, RPS16, VPS4B, MICAL3, ARID4A, BUB1B, NPAT, ZNF592, ADAP1, ITSN1, COPE, EMSY,
PTCH1, TTI2, DYNLT4, RPS7, PNPLA8, ZNF24, CATSPERD, HARS1, RNF139, SKIC2, MAD2L1BP, DRC10, WDR62, DNAJC11, ALDH3A2, EIF3F, ZBTB40, TMED2, MFAP3, NDUFA3, ZBTB45, BZW1, FBXL5, ZNF446, FBXO24,
COQ4, VPS13B, HMGN2, PIP5K1B, PRDX1, BCAS3, PAXBP1, MPC2, EXD3, SEC11A, ANKZF1, TRDMT1, PRPF31, TRIAP1, RFC5, NUBP2, ZMPSTE24, TMEM184A, MCFD2, HELQ, INO80, DLAT, LRPPRC
